# AUCUUCC

Organism: Homo sapiens
Source: miEAA, miRBase Seed family mature

microRNAs (1):
hsa-miR-141-5p
